Organism: Homo sapiens
Source: Harmonizome dataset TargetScan Predicted Nonconserved microRNA Targets
Set type: microRNA
Association: target gene-microRNA associations predicted using nonconserved miRNA seed sequences
Measurement: association by computational motif search

Genes (212):
CSTF3, BBS7, MCM4, NPHP3, PEX5L, YAE1, NECTIN4, OLFM3, TMEM68, WWTR1, EFEMP1, FAR2, KRTAP1-1, TDG, COG8, HNRNPDL, CKS1B, PDF, ZNF100, PHF20L1, IL13RA1, LARP4B, MAMDC2, PRDM2, S1PR3,
FTL, VCF2, HDDC3, ZNF547, SYT1, BID, ANXA3, TPM3, NDUFS1, C12orf76, SERPINB7, GEMIN2, WDR20, LRGUK, MEIOC, KCNK17, EBLN2, DNAAF5, KCTD8, QTMAN, SLC35B4, SLC18A1, EXD1, ARHGEF38, CUL2,
PLCD4, SMIM17, KCNH1, ASB16-AS1, AREL1, ARHGEF10, FAM111A, DDX52, MMP12, ARMC8, TRMT10B, CDC23, GDPD4, CR1, PDYN, TAB1, RUNX1, PMP22, SCFD1, ERCC4, TBC1D14, ASAP1, PCNP, MPP3, NCOR1,
LOC100130705, DPYD, ASPH, RGL2, ALDH3B1, KRTAP5-4, OOSP2, CST7, VPS45, GDPD1, SEM1, ATP13A3, MAPK14, GDA, USP10, GUCY1B1, EMX2, RPTN, PCSK1, ARL17A, WIPF2, RBM17, MAPRE3, ALKBH4, FASLG,
NRIP1, ANP32E, FAM13A, HOXD10, SLC2A2, GALNT8, SGMS1, PRP4K, TRPV1, GFRA2, ZNF554, MFSD6, PPP3R2, FKBP5, ARMS2, ZNF502, THEMIS, TMEM170B, RGSL1, MTRNR2L3, ATP2B3, DCAF8L1, PTPRE, TMBIM1, RNF103,
CHAC2, NOS2, ZCCHC17, GAPT, ALG1, DAZAP2, EXPH5, OBSL1, ZNF835, KRTAP5-7, ANO5, ELF5, ZNF551, HAUS2, SLC22A3, SND1, KCNIP4, TDRD10, SPTSSB, MAPK13, PIGX, MAP3K5, OSBPL8, SAXO6, ACTN2,
SLC4A10, MEGF10, ODR4, NSUN5, DNMBP, EPPIN-WFDC6, ZNF619, NUFIP1, POLH, KHDC4, ATXN7L1, TMEM237, LCLAT1, NPFFR2, KRT77, RPN2, ZMYM1, ZNF571, PAK5, GLIPR1, ABITRAM, LAMC1, ATF3, DOCK4, TPM1,
HMGB1, SEMA4C, AQP1, ATF7, LAMB4, TRPC5, RNF17, TTPA, DNAJB14, GLYATL3, DACT3, TMED5, CRPPA, PSMC2, ARB2A, SEC23B, SERPINB8, TECRL, CTSB, GCM2, RIOK2, RELCH, KIAA1143, ADPRHL1, AK4,
TMEM121B, EXOSC2, IVNS1ABP, TFPI, ENPP4, SRSF10, JPT2, PLA2G4C, PADI3, ARHGAP44, CAPS, ZNF862

Gene list: hsa-miR-1258
microRNA 1258. microRNAs (miRNAs) are short (20-24 nt) non-coding RNAs that are involved in post-transcriptional regulation of gene expression in multicellular organisms by affecting both the stability and translation of mRNAs. miRNAs are transcribed by RNA polymerase II as part of capped and polyadenylated primary transcripts (pri-miRNAs) that can be either protein-coding or non-coding. The primary transcript is cleaved by the Drosha ribonuclease III enzyme to produce an approximately 70-nt stem-loop precursor miRNA (pre-miRNA), which is further cleaved by the cytoplasmic Dicer ribonuclease to generate the mature miRNA and antisense miRNA star (miRNA*) products. The mature miRNA is incorporated into a RNA-induced silencing complex (RISC), which recognizes target mRNAs through imperfect base pairing with the miRNA and most commonly results in translational inhibition or destabilization of the target mRNA. The RefSeq represents the predicted microRNA stem-loop. [provided by RefSeq, Sep 2009] (NCBI Entrez Gene Database, 100302172)
Link: http://www.targetscan.org/cgi-bin/targetscan/vert_70/targetscan.cgi?mirg=hsa-miR-1258
